# MP:0008215 decreased immature B cell number

Organism: Mus musculus
Source: Enrichr library MGI Mammalian Phenotype 2017
Set type: genes associated with a phenotype

Genes (47):
- Abl1 (Abl proto-oncogene 1, non-receptor tyrosine kinase)
- Atp11c (ATPase, class VI, type 11C)
- Bcl2 (B cell leukemia/lymphoma 2)
- Birc3 (baculoviral IAP repeat-containing 3)
- Blnk (B cell linker)
- Bmi1 (Bmi1 proto-oncogene, polycomb ring finger)
- Bst1 (bone marrow stromal cell antigen 1)
- Btk (Bruton agammaglobulinemia tyrosine kinase)
- Cbfa2t3 (CBFA2/RUNX1 translocation partner 3)
- Cd24a (CD24a antigen)
- Cd79a (CD79A antigen (immunoglobulin-associated alpha))
- Cd79b (CD79B antigen)
- Cxcr4 (C-X-C motif chemokine receptor 4)
- Cyld (CYLD lysine 63 deubiquitinase)
- Dlk1 (delta like non-canonical Notch ligand 1)
- Dsg3 (desmoglein 3)
- Esr1 (estrogen receptor 1 (alpha))
- Ewsr1 (Ewing sarcoma breakpoint region 1)
- Fas (Fas cell surface death receptor)
- Hax1 (HCLS1 associated X-1)
- Igh-J (immunoglobulin heavy chain, joining region)
- Ighm (immunoglobulin heavy constant mu)
- Igkc (immunoglobulin kappa constant)
- Ikzf1 (IKAROS family zinc finger 1)
- Il2rg (interleukin 2 receptor, gamma chain)
- Il7r (interleukin 7 receptor)
- Jak3 (Janus kinase 3)
- Kat6a (K(lysine) acetyltransferase 6A)
- Mdm2 (MDM2 proto-oncogene)
- Msi2 (musashi RNA-binding protein 2)
- Mtss1 (MTSS I-BAR domain containing 1)
- Pax5 (paired box 5)
- Pik3r1 (phosphoinositide-3-kinase regulatory subunit 1)
- Polg (polymerase (DNA directed), gamma)
- Pou2af1 (POU domain, class 2, associating factor 1)
- Ptpn2 (protein tyrosine phosphatase, non-receptor type 2)
- Ptpn6 (protein tyrosine phosphatase, non-receptor type 6)
- Rad50 (RAD50 double strand break repair protein)
- Rag2 (recombination activating gene 2)
- Rnf8 (ring finger protein 8)
- Runx1 (runt related transcription factor 1)
- Spns2 (SPNS lysolipid transporter 2, sphingosine-1-phosphate)
- Tcf12 (transcription factor 12)
- Tnfsf11 (tumor necrosis factor (ligand) superfamily, member 11)
- Traf2 (TNF receptor-associated factor 2)
- Traf6 (TNF receptor-associated factor 6)
- Twsg1 (twisted gastrulation BMP signaling modulator 1)
